# White Eyelashes

Organism: Homo sapiens
Source: Harmonizome dataset DisGeNET Gene-Phenotype Associations
Set type: phenotype
Association: gene-phenotype associations curated from genetic association studies
Measurement: genetic association by data aggregation from genome-wide association and other genetic association studies

White color (lack of pigmentation) of the eyelashes. (Human Phenotype Ontology, HP_0002227)

Genes (8):
EDN3 EDNRB KIT MITF MLPH PAX3 SNAI2 SOX10

Link: https://www.disgenet.org/browser/0/1/0/C1836736
